Organism: Mus musculus
Source: TransmiR v3, ChIP-seq

Level 1: binding at a predicted promoter (211):
mmu-mir-7047 mmu-mir-6335 mmu-mir-15a mmu-mir-3083b mmu-mir-7080 mmu-mir-7224 mmu-mir-138-2 mmu-mir-7671 mmu-mir-5103 mmu-mir-6236 mmu-mir-7240 mmu-mir-449b mmu-mir-3473d mmu-mir-125b-2 mmu-mir-1933 mmu-mir-6982 mmu-mir-1903 mmu-mir-7229 mmu-mir-450a-2 mmu-mir-450b mmu-mir-1224 mmu-mir-196a-1 mmu-mir-7008 mmu-mir-8105 mmu-mir-1927
mmu-mir-12200 mmu-mir-21a mmu-mir-130a mmu-mir-7653 mmu-mir-1962 mmu-mir-695 mmu-mir-12186 mmu-mir-7089 mmu-mir-9-3 mmu-mir-6929 mmu-mir-488 mmu-mir-125a mmu-mir-12185 mmu-mir-3104 mmu-mir-6935 mmu-mir-19a mmu-mir-5104b mmu-mir-7088 mmu-mir-3067 mmu-mir-592 mmu-mir-126a mmu-mir-21c mmu-mir-204 mmu-mir-497b mmu-mir-26a-1
mmu-mir-7085 mmu-mir-3102 mmu-mir-1948 mmu-mir-12194 mmu-mir-99b mmu-mir-455 mmu-mir-130c mmu-mir-185 mmu-mir-7660 mmu-mir-107 mmu-mir-5129 mmu-mir-5120 mmu-mir-3620 mmu-mir-1668 mmu-mir-5124a mmu-mir-5624 mmu-mir-5136 mmu-mir-5615-2 mmu-mir-3063 mmu-mir-542 mmu-mir-1905 mmu-mir-1191b mmu-mir-7116 mmu-mir-3547 mmu-mir-1970b
mmu-mir-12180 mmu-mir-128-2 mmu-mir-5112 mmu-mir-7032 mmu-mir-804 mmu-mir-6337 mmu-mir-1271 mmu-mir-8109 mmu-mir-5126 mmu-mir-205 mmu-mir-6991 mmu-mir-7055 mmu-mir-3060 mmu-let-7e mmu-mir-1906-1 mmu-mir-718 mmu-mir-7018 mmu-mir-8120 mmu-mir-701 mmu-mir-5627 mmu-mir-3099 mmu-mir-6537 mmu-mir-7079 mmu-mir-3086 mmu-mir-20a
mmu-mir-211 mmu-mir-124-1 mmu-mir-132 mmu-mir-219b mmu-mir-12202 mmu-mir-342 mmu-mir-6958 mmu-mir-6240 mmu-mir-6940 mmu-mir-10a mmu-mir-101c mmu-mir-7654 mmu-mir-7227 mmu-mir-6939 mmu-mir-688 mmu-mir-128-1 mmu-mir-5132 mmu-mir-450a-1 mmu-mir-12206 mmu-mir-1199 mmu-mir-8107 mmu-mir-466q mmu-mir-7220 mmu-mir-212 mmu-mir-7655
mmu-mir-3101 mmu-mir-1902 mmu-mir-763 mmu-mir-1970c mmu-mir-3473c mmu-mir-124b mmu-mir-181d mmu-mir-702 mmu-mir-3105 mmu-mir-449c mmu-mir-146b mmu-mir-505 mmu-mir-6769b mmu-mir-9-2 mmu-mir-6546 mmu-mir-5620 mmu-mir-1953 mmu-mir-124-2 mmu-mir-1983 mmu-mir-9b-3 mmu-mir-12197 mmu-mir-9718 mmu-mir-1907 mmu-mir-876 mmu-mir-6405
mmu-mir-7234 mmu-mir-6399 mmu-mir-1932 mmu-mir-17 mmu-mir-449a mmu-mir-484 mmu-mir-19b-1 mmu-mir-5615-1 mmu-mir-1960 mmu-mir-6957 mmu-mir-6926 mmu-mir-3089 mmu-mir-7012 mmu-mir-770 mmu-mir-1968 mmu-mir-1945 mmu-mir-7242 mmu-mir-5623 mmu-mir-12201 mmu-mir-7658 mmu-mir-760 mmu-mir-873a mmu-mir-8091 mmu-mir-7017 mmu-mir-6347
mmu-mir-7076 mmu-mir-16-1 mmu-mir-12181 mmu-mir-18a mmu-mir-568 mmu-mir-3064 mmu-mir-8115 mmu-mir-1942 mmu-mir-6376 mmu-mir-7648 mmu-mir-3075 mmu-mir-7117 mmu-mir-8111 mmu-mir-5119 mmu-mir-1901 mmu-mir-7216 mmu-mir-7031 mmu-mir-7023 mmu-mir-1956 mmu-mir-3078 mmu-mir-3074-2 mmu-mir-181c mmu-mir-12178 mmu-mir-615 mmu-mir-7074
mmu-mir-1946b mmu-mir-7213 mmu-mir-92a-1 mmu-mir-3103 mmu-mir-486a mmu-mir-7060 mmu-mir-762 mmu-mir-7086 mmu-mir-7212 mmu-mir-5135 mmu-mir-1900

Level 2: binding at a promoter supported by high-throughput data (430):
mmu-let-7a-1, mmu-let-7d, mmu-let-7f-1, mmu-let-7f-2, mmu-let-7i, mmu-mir-101a, mmu-mir-103-1, mmu-mir-103-2, mmu-mir-106a, mmu-mir-1190, mmu-mir-1191a, mmu-mir-1192, mmu-mir-1198, mmu-mir-1231, mmu-mir-124-3, mmu-mir-1247, mmu-mir-1249, mmu-mir-129-1, mmu-mir-1291, mmu-mir-1306, mmu-mir-130b, mmu-mir-140, mmu-mir-148a, mmu-mir-148b, mmu-mir-151,
mmu-mir-153, mmu-mir-15b, mmu-mir-16-2, mmu-mir-1839, mmu-mir-1843b, mmu-mir-186, mmu-mir-188, mmu-mir-1892, mmu-mir-1893, mmu-mir-1894, mmu-mir-1897, mmu-mir-1898, mmu-mir-18b, mmu-mir-191, mmu-mir-1929, mmu-mir-1930, mmu-mir-1934, mmu-mir-1936, mmu-mir-1938, mmu-mir-193a, mmu-mir-1943, mmu-mir-1947, mmu-mir-1951, mmu-mir-1958, mmu-mir-1963,
mmu-mir-1964, mmu-mir-1967, mmu-mir-1981, mmu-mir-1982, mmu-mir-199a-1, mmu-mir-19b-2, mmu-mir-1b, mmu-mir-207, mmu-mir-20b, mmu-mir-210, mmu-mir-2139, mmu-mir-22, mmu-mir-23b, mmu-mir-24-1, mmu-mir-26b, mmu-mir-27b, mmu-mir-28c, mmu-mir-297a-2, mmu-mir-297a-3, mmu-mir-297a-4, mmu-mir-297b, mmu-mir-297c, mmu-mir-29b-2, mmu-mir-29c, mmu-mir-301a,
mmu-mir-301b, mmu-mir-3057, mmu-mir-3058, mmu-mir-3061, mmu-mir-3062, mmu-mir-3068, mmu-mir-3069, mmu-mir-3076, mmu-mir-3077, mmu-mir-3082, mmu-mir-3084-1, mmu-mir-3084-2, mmu-mir-3087, mmu-mir-3091, mmu-mir-3092, mmu-mir-3094, mmu-mir-3095, mmu-mir-3097, mmu-mir-3098, mmu-mir-30a, mmu-mir-30c-1, mmu-mir-30c-2, mmu-mir-30d, mmu-mir-30e, mmu-mir-31,
mmu-mir-3106, mmu-mir-3113, mmu-mir-32, mmu-mir-320, mmu-mir-324, mmu-mir-326, mmu-mir-33, mmu-mir-331, mmu-mir-335, mmu-mir-339, mmu-mir-340, mmu-mir-343, mmu-mir-344i, mmu-mir-345, mmu-mir-3473a, mmu-mir-3473e, mmu-mir-3473f, mmu-mir-3473g, mmu-mir-3474, mmu-mir-350, mmu-mir-3535, mmu-mir-3569, mmu-mir-3572, mmu-mir-3618, mmu-mir-362,
mmu-mir-363, mmu-mir-374b, mmu-mir-378a, mmu-mir-3967, mmu-mir-421, mmu-mir-423, mmu-mir-425, mmu-mir-466a, mmu-mir-466b-1, mmu-mir-466b-2, mmu-mir-466b-3, mmu-mir-466b-4, mmu-mir-466b-5, mmu-mir-466b-6, mmu-mir-466b-7, mmu-mir-466b-8, mmu-mir-466c-1, mmu-mir-466c-2, mmu-mir-466c-3, mmu-mir-466d, mmu-mir-466e, mmu-mir-466f-1, mmu-mir-466f-2, mmu-mir-466f-3, mmu-mir-466g,
mmu-mir-466h, mmu-mir-466l, mmu-mir-466m, mmu-mir-466n, mmu-mir-466o, mmu-mir-466p, mmu-mir-467a-1, mmu-mir-467a-10, mmu-mir-467a-2, mmu-mir-467a-3, mmu-mir-467a-4, mmu-mir-467a-5, mmu-mir-467a-6, mmu-mir-467a-7, mmu-mir-467a-8, mmu-mir-467a-9, mmu-mir-467b, mmu-mir-467c, mmu-mir-467d, mmu-mir-467e, mmu-mir-489, mmu-mir-491, mmu-mir-499, mmu-mir-500, mmu-mir-501,
mmu-mir-5098, mmu-mir-5100, mmu-mir-5101, mmu-mir-5104, mmu-mir-5106, mmu-mir-5116, mmu-mir-5121, mmu-mir-5122, mmu-mir-5123, mmu-mir-5125, mmu-mir-5128, mmu-mir-5131, mmu-mir-5133, mmu-mir-5134, mmu-mir-532, mmu-mir-5616, mmu-mir-5617, mmu-mir-5618, mmu-mir-5619, mmu-mir-5621, mmu-mir-5622, mmu-mir-5709, mmu-mir-6241, mmu-mir-6345, mmu-mir-6353,
mmu-mir-6359, mmu-mir-6368, mmu-mir-6371, mmu-mir-6374, mmu-mir-6387, mmu-mir-6391, mmu-mir-6392, mmu-mir-6394, mmu-mir-6402, mmu-mir-6403, mmu-mir-6407, mmu-mir-6418, mmu-mir-6516, mmu-mir-653, mmu-mir-6538, mmu-mir-6541, mmu-mir-664, mmu-mir-669a-1, mmu-mir-669a-10, mmu-mir-669a-11, mmu-mir-669a-12, mmu-mir-669a-2, mmu-mir-669a-3, mmu-mir-669a-4, mmu-mir-669a-5,
mmu-mir-669a-6, mmu-mir-669a-7, mmu-mir-669a-8, mmu-mir-669a-9, mmu-mir-669b, mmu-mir-669c, mmu-mir-669d, mmu-mir-669d-2, mmu-mir-669e, mmu-mir-669f, mmu-mir-669g, mmu-mir-669h, mmu-mir-669i, mmu-mir-669j, mmu-mir-669k, mmu-mir-669l, mmu-mir-669m-1, mmu-mir-669m-2, mmu-mir-669o, mmu-mir-669p-1, mmu-mir-669p-2, mmu-mir-671, mmu-mir-672, mmu-mir-677, mmu-mir-678,
mmu-mir-686, mmu-mir-687, mmu-mir-6896, mmu-mir-6897, mmu-mir-6898, mmu-mir-6899, mmu-mir-690, mmu-mir-6900, mmu-mir-6901, mmu-mir-6902, mmu-mir-6903, mmu-mir-6904, mmu-mir-6905, mmu-mir-6906, mmu-mir-6908, mmu-mir-691, mmu-mir-6910, mmu-mir-6911, mmu-mir-6912, mmu-mir-6913, mmu-mir-6914, mmu-mir-6915, mmu-mir-6918, mmu-mir-692-2, mmu-mir-692-3,
mmu-mir-6920, mmu-mir-6921, mmu-mir-6922, mmu-mir-6925, mmu-mir-6928, mmu-mir-693, mmu-mir-6930, mmu-mir-6932, mmu-mir-6933, mmu-mir-6934, mmu-mir-6936, mmu-mir-6937, mmu-mir-6938, mmu-mir-694, mmu-mir-6941, mmu-mir-6943, mmu-mir-6945, mmu-mir-6946, mmu-mir-6947, mmu-mir-6948, mmu-mir-6951, mmu-mir-6952, mmu-mir-6953, mmu-mir-6954, mmu-mir-6955,
mmu-mir-6956, mmu-mir-6959, mmu-mir-6962, mmu-mir-6964, mmu-mir-6965, mmu-mir-6966, mmu-mir-6967-1, mmu-mir-6967-2, mmu-mir-6968, mmu-mir-697, mmu-mir-6970, mmu-mir-6971, mmu-mir-6973b, mmu-mir-6975, mmu-mir-6977, mmu-mir-6979, mmu-mir-698, mmu-mir-6984, mmu-mir-6986, mmu-mir-6987, mmu-mir-6988, mmu-mir-6989, mmu-mir-6990, mmu-mir-6992, mmu-mir-6993,
mmu-mir-6994, mmu-mir-6996, mmu-mir-6997, mmu-mir-6998, mmu-mir-6999, mmu-mir-700, mmu-mir-7001, mmu-mir-7003, mmu-mir-7006, mmu-mir-7009, mmu-mir-7015, mmu-mir-7016, mmu-mir-7019, mmu-mir-7020, mmu-mir-7021, mmu-mir-7024, mmu-mir-7026, mmu-mir-7030, mmu-mir-7034, mmu-mir-7036a, mmu-mir-7036b, mmu-mir-7039, mmu-mir-704, mmu-mir-7041, mmu-mir-7042,
mmu-mir-7043, mmu-mir-7045, mmu-mir-7048, mmu-mir-7049, mmu-mir-705, mmu-mir-7051, mmu-mir-7052, mmu-mir-7053, mmu-mir-7054, mmu-mir-7056, mmu-mir-7059, mmu-mir-706, mmu-mir-7061, mmu-mir-7063, mmu-mir-7064, mmu-mir-7065, mmu-mir-7066, mmu-mir-7067, mmu-mir-7068, mmu-mir-7069, mmu-mir-707, mmu-mir-7070, mmu-mir-7071, mmu-mir-7073, mmu-mir-708,
mmu-mir-7081, mmu-mir-7082, mmu-mir-7083, mmu-mir-7084, mmu-mir-7087, mmu-mir-709, mmu-mir-7090, mmu-mir-7091, mmu-mir-7115, mmu-mir-7118, mmu-mir-7119, mmu-mir-719, mmu-mir-7214, mmu-mir-7219, mmu-mir-7225, mmu-mir-7235, mmu-mir-7236, mmu-mir-7237, mmu-mir-7238, mmu-mir-7243, mmu-mir-744, mmu-mir-7578, mmu-mir-761, mmu-mir-7647, mmu-mir-7650,
mmu-mir-7652, mmu-mir-7661, mmu-mir-7662, mmu-mir-7664, mmu-mir-7665, mmu-mir-7666, mmu-mir-7668, mmu-mir-7669, mmu-mir-7670, mmu-mir-7672, mmu-mir-7674, mmu-mir-7675, mmu-mir-7682, mmu-mir-7687, mmu-mir-7a-1, mmu-mir-8093, mmu-mir-8094, mmu-mir-8095, mmu-mir-8098, mmu-mir-8102, mmu-mir-8108, mmu-mir-8112, mmu-mir-8114, mmu-mir-872, mmu-mir-877,
mmu-mir-92a-2, mmu-mir-92b, mmu-mir-9768, mmu-mir-9769, mmu-mir-98

Transcription factor: Nrf1 (nuclear respiratory factor 1)
